# 288 min post first-cleavage Ce

Organism: Caenorhabditis elegans
Source: WormBase development annotations

The time period encompassing the 288th minute post first cleavage at 20 Centigrade with respect to Sulston's lineage tree.

Genes expressed at this stage: WBPaper00040986 (80):
nhr-49, lin-32, rbm-26, dhhc-10, ttx-3, hlh-16, ceh-36, egl-5, zip-8, madf-10, rad-54.L2, lin-11, ceh-6, ceh-43, C50F7.5, lsy-27, elt-6, egl-27, tbx-8, saeg-2, ceh-16, cep-1, fkh-4, alr-1, nhr-25,
eor-1, cnd-1, nhr-23, cdc-5L, moe-3, swsn-7, pha-4, unc-130, mep-1, dsl-1, F21D5.9, T22C8.3, tlp-1, mnm-2, sdz-28, sma-9, nhr-2, nhr-67, nhr-69, tps-2, die-1, R144.3, ceh-41, C25D7.10, tbx-35,
tbx-11, gadr-1, B0310.2, pgp-3, sup-37, vab-7, myrf-2, nhr-68, F16B12.6, lin-39, nfyb-1, mir-57, dpl-1, tbx-9, elt-1, pros-1, attf-4, ama-1, ges-1, nhr-171, ceh-21, ceh-32, pal-1, mab-5, pbrm-1,
lin-26, glp-1, eef-1A.1, dpy-31, hlh-3

Identifier: WBls:0000399
Parent terms: is a occurrent; is a C. elegans life stage occurring during gastrulation; part of gastrulating embryo Ce
